# hypoinsulinemic hypoglycemia with hemihypertrophy

Organism: Homo sapiens
Source: Rat Genome Database disease ontology annotations
Evidence codes: IAGP association of genotype and phenotype

An inherited metabolic disorder characterized by neonatal macrosomia, asymmetrical overgrowth, and recurrent, severe hypoinsulinemic hypoglycemia in infancy that has material basis in heterozygous activating mutation in the AKT2 gene on chromosome 19q13.2.

Genes annotated directly (1):
- AKT2 (AKT serine/threonine kinase 2): IAGP from OMIM; IAGP from ClinVar PMID:17576681; IAGP from ClinVar PMID:21979934; 2 more

Identifier: DOID:0112263
Synonyms: HIHGHH; hypoinsulinemic hypoglycemia and body hemihypertrophy; HYPOINSULINEMIC HYPOGLYCEMIA AND HEMIHYPERTROPHY
Parent terms: is a autosomal dominant disease; is a Facial Hemihypertrophy; is a hypoglycemia
